Organism: Homo sapiens
Source: Harmonizome dataset Reactome Pathways 2024
Set type: pathway
Association: protein-pathway associations from curated pathways
Measurement: association by literature curation

Genes (84):
ADIPOQ, ADIRF, ANGPTL4, CARM1, CCNC, CCND3, CD36, CDK19, CDK4, CDK8, CEBPA, CEBPB, CEBPD, CHD9, CREBBP, EBF1, EGR2, EP300, FABP4, FAM120B, HDAC3, HELZ2, KLF4, KLF5, LEP,
LPL, MED1, MED10, MED11, MED12, MED13, MED13L, MED14, MED15, MED16, MED17, MED18, MED19, MED20, MED21, MED22, MED23, MED24, MED25, MED26, MED27, MED28, MED29, MED30, MED31,
MED4, MED6, MED7, MED8, MED9, NCOA1, NCOA2, NCOA3, NCOA6, NCOR1, NCOR2, NFKB1, NR2F2, PCK1, PLIN1, PPARA, PPARG, PPARGC1A, RELA, RXRA, SLC2A4, SMARCD3, SREBF1, SREBF2, TBL1X,
TBL1XR1, TGFB1, TGS1, THRAP3, TNF, WNT1, WNT10B, ZNF467, ZNF638

Gene set: Transcriptional regulation of white adipocyte differentiation
Link: https://reactome.org/PathwayBrowser/#/R-HSA-381340
